Relations of Homo sapiens CCDC30 in curated interaction databases, through Pathway Commons

CCDC30 interacts with ARL10 (BioGRID) [PMID 35844135]; BRAP (IntAct/BioGRID) [PMID 25820252]; CCT6A (IntAct/BioGRID) [PMID 30021884]; DDX39A (BioGRID) [PMID 32393512]; INSIG2 (BioGRID) [PMID 32322062]; PRKN (BioGRID) [PMID 35256949]; RIGI (BioGRID) [PMID 32513696].